# Psychological Trauma

Organism: Homo sapiens
Source: Harmonizome dataset DisGeNET Gene-Disease Associations
Set type: disease
Association: gene-disease associations curated from genetic association studies
Measurement: genetic association by data aggregation from genome-wide association and other genetic association studies

Genes (8):
ADCYAP1R1, APOE, COMT, CSH1, CSH2, ERCC8, GAL, HSPA9

Link: https://www.disgenet.org/browser/0/1/0/C3203533
